# ELF5 (mouse)

Organism: Mus musculus
Source: Enrichr library TRANSFAC and JASPAR PWMs
Set type: genes with a predicted binding motif of a transcription factor near the promoter
Resource: http://jaspar.genereg.net/html/DOWNLOAD/

Genes (555):
Scn3a, Tmem129, Nlrp4a, Ttc23, Chst5, Tff1, Septin9, Grk4, Nob1, Ptrh1, Ank3, Rbm47, Slc24a5, Leo1, Mir29c, Adgre1, Foxj1, Mtrf1l, Eif1ad3, Tmem40, Pop1, Pan3, Sval1, Serpina3m, Trmt112,
Enpp1, Gdf7, 4930579K19Rik, Srsf12, Prl5a1, 9330151L19Rik, Abca3, Klra13-ps, Serpinb8, Tasl, Ccl28, Morf4l2, Rtel1, Mterf4, Tmem217, Kcnk10, Kcnk2, Cntrl, Dcaf7, Lime1, Gngt2, Derl1, Hrh3, Inafm2, Mid1,
Zfp667, Ramp2, AI464131, Blvrb, C1galt1c1, Slc5a8, Tmem47, Dars1, Zfp868, Nsl1, Snx24, Atp6v0a2, Map3k15, Zc3h6, Eif3c, Gast, Lrrc57, Trim30d, S1pr3, Zc3hav1, Hs3st3b1, Adcyap1, Ston2, Zdhhc9, FUT10,
Man2a1, Gcsam, Or10h28, Pgap3, Cobll1, Prss35, Tdrd1, Defb26, Or5ak25, Zfp3, Taf15, Sting1, Cracd, Npl, Gm1527, Il1r1, Peg3os, Klra12, Spata25, Rtn3, Lyve1, Mbd3, MIR3096, Gpr26, Tnfsf14,
Gm7334, Nxpe3, Slc18b1, Jmjd7, Mir449c, Cfap97d2, Trmu, Nanog, Dennd4c, Ins1, Tmtc3, Or2ag19, Gp6, Qsox1, Pdlim5, Samd7, Supt4a, Chaserr, Efcab6, Cd80, LOC100040786, Wdr86, Ltc4s, 4930558K02Rik, Ccin,
Acadl, Cttnbp2nl, Rapgef4, Nup35, Il9r, Man2b2, AW551984, C1galt1, Cd33, Snord116, Arl1, Ecm1, Btg3, Kash5, Or2y1g, Krtap9-1, E230025N22Rik, Csta1, Uhmk1, Ubtd2, P2ry2, F9, Or5an1b, Shmt1, Nap1l5,
Clca4c-ps, Gucy1a1, Sec61g, Pira6, Gjc1, Zfp811, Dcun1d4, Nxnl2, Cntnap5a, Garin5b, Fgl2, Usp39, Cd300lf, Or6c74, Or5an10, Gatd3a, Ugt2b38, Gdpd2, Myl10, Il1rapl1, Rad1, Mid2, Or12e7, Snx7, C4bp,
Dnajc22, 2310002L09Rik, 2410017I17Rik, Eif1ad4, C030034L19Rik, T2, Zfp101, Speer6-ps1, Fat3, Sult6b2, Asah2, Eln, Akr1b7, Or5aq7, Cd19, Tmprss11d, Eps15l1, Usp32, Abhd17b, 4930486L24Rik, Epb41l3, Hs1bp3, Atp4b, Pirb, Pbsn,
Or8a1, Insig2, Ramacl, Ints6, Banf1, Wipf1, Troap, Bmp5, Ddx17, Morn2, Col15a1, Zfp446, Dut, Srpx2, Habp4, Tll2, Aqp9, Gtf2h3, Cfap119, Vmn2r56, Mospd4, Ccl25, Fgfbp3, Psme3, Plcg1,
Vmn1r234, Tmem270, Cdhr3, Vmn1r13, Vamp7, Lsm2, Gm6654, Ppp1r26, Hsd3b3, Krtap5-2, Zfp449, AI314831, Fancm, Pitpnb, Ppm1a, Or52p1, Xrn2, Vwde, Mir34c, Setd1a, Mia2, Smim3, Tas2r124, Or1i2, 1700006A11Rik,
Or2t47, Acsm2, Nqo2, Pou2f1, Tbck, Sqor, Josd1, Usp6nl, Mir450-2, Vmn1r41, Esp8, Spg11, Prkn, Snrnp40, Trmt9b, Nub1, Or5t16, Lad1, Prh1, Or6c8, Plpp7, Smim26, Bbx, Tlr2, Mipep,
Slc26a4, Gm815, Desi2, Ppie, Cks2, Npy2r, Emc7, Ccs, Cts3, Ogn, Herc1, Mepe, Rfc4, Rpp25l, Or4a68, Sumf1, Spink1, Aebp2, Mrps31, Micu1, Slc25a38, Nkain1, Snx30, Ptprv, Fabp5,
Zfp87, Trim6, Myt1, Prdm12, Dynlt3, Sspn, Lrrc8d, Mir1953, Uroc1, Pou4f2, Vrtn, Gm12250, Dynlrb2, 1700067K01Rik, Naf1, Tex12, Or5d36, Supt4b, Fbxo4, Zfp41, Ift70b, Or51ag1, Msx1, Insm1, Mroh7,
Ctla2b, Evpl, Atm, Zbed6, Or5k14, Bend4, Pcdhb22, Socs5, Eogt, Prp2, Gcnt4, Arf6, Epb41l2, Smn1, Or1o1, Gbf1, Snord116l2, Pde1c, Grm3, Tgfa, Hectd2, Kctd6, Zfp945, Gpc3, Orm2,
Ppara, Zfp286, 9930111J21Rik1, Bbln, Krtap10-24, Gprasp3, Igbp1, Lyplal1, Gabpb2, Tmeff1, Gnaq, Rab4b, Nmur2, Fhip1b, Tacr2, Ireb2, Lmo7, Sp8, A1cf, Gm973, Galnt1, Fstl5, Loxl4, Ager, Defb13,
Hpse2, Slc5a2, Map7d2, Or13c7e, Or4c109, Tfpi, Fgf23, Caps2, Lpin2, Tmem9, Ccdc198, Gm3852, Strap, Ctsr, Macc1, Gpr146, Tex11, Klre1, Pi15, Sh3tc2, Ivns1abp, Uxs1, Galc, Defb30, Arl14ep,
Or10j2, Dync1li2, Amn, Mycs, Rab20, H2-Q4, Spart, Dhrs3, Nans, Nepn, Rn4.5s, Or52a20, Ccdc137, Srek1ip1, Chd8, Mir653, Bend5, Lrrc55, Bbc3, Wdr20rt, Ptpmt1, E330033B04Rik, Mtmr2, Or5an6, Poli,
Oxr1, Ebf1, Ninl, Gm10516, Klra14-ps, Eif1ad7, P2ry10, Chst11, Or2y6, Vill, Ascc3, Mir1a-2, Rab3a, Rhbg, Zfp991, Cd300ld, Gps1, Arhgef3, Sv2c, Ptn, Srsf5, Or10aa3, Klra9, Akap4, Mir192,
Pdpn, Ppp2cb, Crhr1, Neu1, Irf1, Scly, Mansc1, Vmn1r209, Kbtbd2, Cbs, Or8g35, Mtbp, Batf3, Or8b48, Fank1, Alx1, Sox2ot, Tfpi2, Tff3, Muc5b, Lgals6, Depdc1a, Pign, Bora, Ccr6,
Ltap1, Tmem71, Bex4, Umodl1, Cer1, Mir196a-1, Cpa1, Ppy, Or51v14, Slc7a6, Cntn5, Or7g19, Dact2, Or4a27, 2010106E10Rik, Rpl32, Ncf1, Ebf3, Kcna1, Ear6, Gm5901, Serpinf2, Aldoa, Poldip3, Mgam,
Sh3tc1, Smim20, Lrp6, Fn1, Tada3, 4930526I15Rik, N28178, Plin2, Helb, Slx9, Dpys, Marchf3, Msn, Myh4, Pde6g, Svs4, Trappc3l, Zfp52, P4htm, Phc2, Dock5, Rab6b, Zfp599, 5430416N02Rik, Or4c29,
Cript, Bsn, Slc45a1, B4galt5, Mucl2, Trib2, Or2ag13, Ccdc127, Tyw3, Klra4, Btbd35f14, Snord116l1, Ifrd1, Cytl1, Grin3b, Nup155, Or2l5, Or5ac23, 2310009B15Rik, Dsg1a, Col10a1, Sorbs1, Pdk3, Malsu1, Znhit3,
Shisa5, Podxl, Gapt, Hoxa1, Phactr2
